Organism: Homo sapiens
Source: Harmonizome dataset HMDB Metabolites of Enzymes
Set type: metabolite
Association: protein-metabolite associations by manual literature curation
Measurement: association by literature curation

Genes (34):
APOA1, APOA4, APOA5, APOB, APOC3, APOE, CD36, CEL, CES1, CETP, CPT1A, CPT1B, CPT2, DGAT1, DGAT2, LIPA, LIPC, LIPE, LIPF, LIPG, LPL, MGLL, MOGAT1, MOGAT2, MOGAT3,
MTTP, P4HB, PLB1, PNLIP, PNLIPRP1, PNLIPRP2, PNPLA3, PNPLA4, SLC27A1

Set: TG(24:0/22:5(7Z,10Z,13Z,16Z,19Z)/18:3(9Z,12Z,15Z))
Link: http://www.hmdb.ca/metabolites/HMDB47670
